Organism: Macaca mulatta
Source: Gene Ontology annotations
Aspect: molecular function
Evidence codes: IEA electronic annotation

Genes annotated directly: enables, IEA (4):
- CD1C (CD1c molecule)
- CLN3 (CLN3 lysosomal/endosomal transmembrane protein, battenin)
- GLTP
- PLEKHA8 (pleckstrin homology domain containing A8)

Further genes annotated to more specific terms (13):
- CLIP3 (CAP-Gly domain containing linker protein 3)
- CLN6 (CLN6 transmembrane ER protein)
- EPDR1 (ependymin related 1)
- GPAA1 (glycosylphosphatidylinositol anchor attachment 1)
- MANF (mesencephalic astrocyte derived neurotrophic factor)
- PIGT (phosphatidylinositol glycan anchor biosynthesis class T)
- PIGU (phosphatidylinositol glycan anchor biosynthesis class U)
- PPT1 (palmitoyl-protein thioesterase 1)
- PSAP (prosaposin)
- RTN4R (reticulon 4 receptor)
- THY1 (Thy-1 cell surface antigen)
- TPP1 (tripeptidyl peptidase 1)
- TREM2 (triggering receptor expressed on myeloid cells 2)

GO term: glycolipid binding
Binding to a glycolipid, any compound containing one or more monosaccharide residues bound by a glycosidic linkage to a hydrophobic group such as an acylglycerol, a sphingoid, a ceramide (N-acylsphingoid) or a prenyl phosphate.
Identifier: GO:0051861
Parent terms: is a lipid binding; is a carbohydrate derivative binding
Child terms with annotated genes: GPI anchor binding (4); glycosphingolipid binding (5); sulfatide binding (6)
